Organism: Mus musculus
Source: miEAA, miRTarBase mature

microRNAs (17):
mmu-miR-1193-5p, mmu-miR-132-3p, mmu-miR-15a-5p, mmu-miR-1839-5p, mmu-miR-1967, mmu-miR-212-3p, mmu-miR-298-5p, mmu-miR-329-3p, mmu-miR-362-3p, mmu-miR-379-5p, mmu-miR-466f-3p, mmu-miR-466i-3p, mmu-miR-467f, mmu-miR-582-5p, mmu-miR-669f-3p, mmu-miR-709, mmu-miR-804

microRNA set: Slc11a2
